Organism: Homo sapiens
Source: DisGeNET, curated associations
Class: Neoplastic Process

Associated genes (4):
- KLK3 (kallikrein related peptidase 3): score 0.30; CTD; 1 papers
- FGF7 (fibroblast growth factor 7): score 0.30; CTD; 1 papers
- PRL (prolactin): score 0.30; CTD; 1 papers
- SRD5A2 (steroid 5 alpha-reductase 2): score 0.30; CTD; 1 papers

Disease: Prostatic Adenoma
UMLS: C0520477
